hepatic angiomyolipoma
Mus musculus, Alliance of Genome Resources disease annotations

Identifier: DOID:3317
Parent terms: is a angiomyolipoma; is a liver benign neoplasm
Evidence codes: IEA electronic annotation

Associated genes (1):
- Tsc2 (TSC complex subunit 2): implicated via orthology, IEA based on TSC2 (Hsa), Tsc2 (Rno)
